internal peptidyl-lysine acetylation (GO:0018393)
Homo sapiens, miEAA, GO Annotations indirect mature

microRNAs (145):
- hsa-let-7a-2-3p
- hsa-let-7b-5p
- hsa-let-7g-3p
- hsa-miR-1-3p
- hsa-miR-106a-3p
- hsa-miR-106b-5p
- hsa-miR-122-5p
- hsa-miR-1226-3p
- hsa-miR-1238-5p
- hsa-miR-124-3p
- hsa-miR-1255a
- hsa-miR-1255b-5p
- hsa-miR-127-5p
- hsa-miR-1273h-5p
- hsa-miR-128-3p
- hsa-miR-129-5p
- hsa-miR-1296-3p
- hsa-miR-1297
- hsa-miR-1305
- hsa-miR-130b-5p
- hsa-miR-140-5p
- hsa-miR-142-3p
- hsa-miR-143-3p
- hsa-miR-143-5p
- hsa-miR-149-5p
- hsa-miR-150-5p
- hsa-miR-16-5p
- hsa-miR-17-5p
- hsa-miR-181a-5p
- hsa-miR-181b-5p
- hsa-miR-181d-5p
- hsa-miR-182-5p
- hsa-miR-183-5p
- hsa-miR-185-5p
- hsa-miR-1910-3p
- hsa-miR-192-5p
- hsa-miR-193b-3p
- hsa-miR-194-5p
- hsa-miR-19a-3p
- hsa-miR-19b-3p
- hsa-miR-200b-3p
- hsa-miR-200c-3p
- hsa-miR-2114-3p
- hsa-miR-215-3p
- hsa-miR-215-5p
- hsa-miR-216a-3p
- hsa-miR-218-5p
- hsa-miR-222-3p
- hsa-miR-23b-3p
- hsa-miR-2467-3p
- hsa-miR-25-3p
- hsa-miR-26a-5p
- hsa-miR-26b-5p
- hsa-miR-30a-3p
- hsa-miR-30b-3p
- hsa-miR-30c-5p
- hsa-miR-3135b
- hsa-miR-3173-3p
- hsa-miR-3177-5p
- hsa-miR-3192-5p
- hsa-miR-3197
- hsa-miR-32-5p
- hsa-miR-328-5p
- hsa-miR-331-3p
- hsa-miR-34a-5p
- hsa-miR-3614-5p
- hsa-miR-3652
- hsa-miR-3664-5p
- hsa-miR-3681-3p
- hsa-miR-3689a-3p
- hsa-miR-3689b-3p
- hsa-miR-3689c
- hsa-miR-374a-5p
- hsa-miR-377-5p
- hsa-miR-378a-5p
- hsa-miR-4257
- hsa-miR-4280
- hsa-miR-429
- hsa-miR-4306
- hsa-miR-4428
- hsa-miR-4430
- hsa-miR-4433b-3p
- hsa-miR-4447
- hsa-miR-4465
- hsa-miR-4472
- hsa-miR-4481
- hsa-miR-4639-3p
- hsa-miR-4642
- hsa-miR-4684-3p
- hsa-miR-4719
- hsa-miR-4745-5p
- hsa-miR-4756-3p
- hsa-miR-4758-5p
- hsa-miR-4770
- hsa-miR-4797-5p
- hsa-miR-484
- hsa-miR-498-5p
- hsa-miR-500b-3p
- hsa-miR-504-3p
- hsa-miR-511-5p
- hsa-miR-539-5p
- hsa-miR-548an
- hsa-miR-555
- hsa-miR-5582-5p
- hsa-miR-562
- hsa-miR-5693
- hsa-miR-5698
- hsa-miR-574-3p
- hsa-miR-574-5p
- hsa-miR-595
- hsa-miR-6086
- hsa-miR-6088
- hsa-miR-615-3p
- hsa-miR-6499-3p
- hsa-miR-6500-3p
- hsa-miR-6511a-5p
- hsa-miR-6736-3p
- hsa-miR-6755-5p
- hsa-miR-6765-5p
- hsa-miR-6773-3p
- hsa-miR-6779-5p
- hsa-miR-6780a-5p
- hsa-miR-6787-3p
- hsa-miR-6794-3p
- hsa-miR-6795-5p
- hsa-miR-6818-5p
- hsa-miR-6823-3p
- hsa-miR-6830-3p
- hsa-miR-6835-5p
- hsa-miR-6841-5p
- hsa-miR-6867-5p
- hsa-miR-6879-3p
- hsa-miR-6885-3p
- hsa-miR-6885-5p
- hsa-miR-6887-5p
- hsa-miR-6891-5p
- hsa-miR-7109-5p
- hsa-miR-744-5p
- hsa-miR-760
- hsa-miR-766-3p
- hsa-miR-7851-3p
- hsa-miR-9-5p
- hsa-miR-92a-3p
- hsa-miR-92b-3p
- hsa-miR-93-5p
